microRNA set: microtubule-based transport (GO:0099111)
Species: Mus musculus
Database: miEAA, GO Annotations indirect mature

microRNAs (26):
- mmu-miR-1187
- mmu-miR-1198-5p
- mmu-miR-184-3p
- mmu-miR-1943-5p
- mmu-miR-1b-5p
- mmu-miR-297b-3p
- mmu-miR-466a-3p
- mmu-miR-466a-5p
- mmu-miR-466b-3p
- mmu-miR-466c-3p
- mmu-miR-466d-3p
- mmu-miR-466d-5p
- mmu-miR-466e-3p
- mmu-miR-466e-5p
- mmu-miR-466i-5p
- mmu-miR-466k
- mmu-miR-466l-5p
- mmu-miR-466m-3p
- mmu-miR-466n-5p
- mmu-miR-466o-3p
- mmu-miR-466p-3p
- mmu-miR-466p-5p
- mmu-miR-467g
- mmu-miR-511-3p
- mmu-miR-5125
- mmu-miR-883a-5p
